Organism: Homo sapiens
Source: GenCC gene-disease validity submissions

Genes (1):
- PPP2R2B (protein phosphatase 2 regulatory subunit Bbeta): moderate (autosomal dominant, Ambry Genetics); strong (autosomal dominant, Labcorp Genetics (formerly Invitae)) PMID:10581021 PMID:11198281; supportive (autosomal dominant, Orphanet)

Disease: spinocerebellar ataxia type 12
Identifier: MONDO:0011439
